# sideroblastic anemia

Organism: Saccharomyces cerevisiae S288C
Source: Alliance of Genome Resources disease annotations
Evidence codes: IEA electronic annotation; IMP mutant phenotype; ISS sequence or structural similarity

A microcytic anemia where the bone marrow produces ringed sideroblasts rather than healthy red blood cells (erythrocytes).

Associated genes (5):
- HEM25 (Hem25p): implicated, IMP PMID:28404662; ISS based on SLC25A38 (Hsa) PMID:27476175; ISS based on SLC25A38 (Hsa) PMID:28404662
- ATM1 (ATP-binding cassette Fe/S cluster precursor transporter ATM1): marker via orthology, IEA based on ABCB7 (Hsa)
- CCA1 (tRNA adenylyltransferase): implicated, ISS based on TRNT1 (Hsa) PMID:25193871
- NAM2 (leucine--tRNA ligase NAM2): implicated via orthology, IEA based on LARS2 (Hsa)
- HEM1 (5-aminolevulinate synthase): implicated via orthology, IEA based on ALAS2 (Hsa)

Further genes annotated to more specific terms (7):
- JAC1 (J-type chaperone JAC1)
- SSC1 (Hsp70 family ATPase SSC1)
- GRX5 (monothiol glutaredoxin GRX5)
- PUS2 (pseudouridine synthase PUS2)
- ECM10 (Hsp70 family ATPase ECM10)
- MSY1 (tyrosine--tRNA ligase MSY1)
- PUS1 (pseudouridine synthase PUS1)

Identifier: DOID:8955
Synonyms: hypochromic anemia with iron loading; sideroblastic anemias
Parent terms: is a microcytic anemia; is a aplastic anemia; is a Refractory Anemia
Child terms with annotated genes: X-linked sideroblastic anemia with ataxia (1); sideroblastic anemia 1 (1); autosomal recessive pyridoxine-refractory sideroblastic anemia 2 (1); autosomal dominant sideroblastic anemia 4 (2); sideroblastic anemia 5 (1); myopathy, lactic acidosis, and sideroblastic anemia (3); sideroblastic anemia with B-cell immunodeficiency, periodic fevers, and developmental delay (1); autosomal recessive pyridoxine-refractory sideroblastic anemia 3 (1)
